regulation of neurotransmitter secretion
Canis lupus familiaris, Gene Ontology annotations

Any process that modulates the frequency, rate or extent of the regulated release of a neurotransmitter from a cell.

Identifier: GO:0046928
Parent terms: is a modulation of chemical synaptic transmission; is a regulation of neurotransmitter transport; is a regulation of secretion by cell
Regulates: regulates neurotransmitter secretion
Child terms with annotated genes: positive regulation of neurotransmitter secretion (4); negative regulation of neurotransmitter secretion (2); regulation of spontaneous neurotransmitter secretion (2); regulation of synaptic vesicle exocytosis (27)
Aspect: biological process
Evidence codes: IBA biological aspect of ancestor; IEA electronic annotation

Genes annotated directly (4):
- CASK (calcium/calmodulin dependent serine protein kinase): involved in, IBA
- HCRT (hypocretin neuropeptide precursor): involved in, IBA; IEA
- MCTP1 (multiple C2 and transmembrane domain containing 1): involved in, IBA; IEA
- MCTP2 (multiple C2 and transmembrane domain containing 2): involved in, IBA; IEA

Genes annotated directly: involved in, IEA (5):
CPLX1, CPLX2, CPLX3, CPLX4, TSPOAP1

Further genes annotated to more specific terms (31):
BGLAP, CSPG5, DTNBP1, DVL1, FBXL20, FBXO45, GPR151, GPR158, LRRK2, NLGN1, PNKD, PREPL, PRKCB, PRKCG, PRKN, RAB3A, RAB5A, RAP1A, RIMS1, RIMS2, RIMS3, RIMS4, SLC4A8, SNAPIN, STX1B,
SV2B, SV2C, SYN1, SYT13, SYT2, SYT8
